Latrodectus tredecimguttatus: curated Gene Ontology annotations
Source: UniProt-GOA
Evidence codes: EXP inferred from experiment

extracellular region (cellular component, GO:0005576)
- Q4U4N3 (Alpha-latrotoxin-associated low molecular weight protein-2): located in, EXP PMID:7570633
- P23631 (Alpha-latrotoxin-Lt1a): located in, EXP PMID:9792186; located in, EXP PMID:1888339
- Q25338 (Delta-latroinsectotoxin-Lt1a): located in, EXP PMID:9792186; located in, EXP PMID:8631785
- P49125 (Alpha-latrotoxin-associated low molecular weight protein): located in, EXP PMID:1509496
